Organism: Homo sapiens
Source: Harmonizome dataset GeneSigDB Published Gene Signatures
Set type: PubMedID
Association: gene-PubMedID associations by PubMedID of publication reporting gene signature
Measurement: association by data aggregation

Genes (10):
- CD14 (CD14 molecule)
- CLEC4D (C-type lectin domain family 4 member D)
- CLEC4E (C-type lectin domain family 4 member E)
- PGLYRP1 (peptidoglycan recognition protein 1)
- PLAUR (plasminogen activator, urokinase receptor)
- SELE (selectin E)
- SELP (selectin P)
- TLR2 (toll like receptor 2)
- TREM1 (triggering receptor expressed on myeloid cells 1)
- VCAM1 (vascular cell adhesion molecule 1)

Set: 16585964-SuppTable2
Study: PMID:16585964
Link: http://genesigdb.org/genesigdb/signaturedetail.jsp?signatureId=16585964-SuppTable2
